Gene list: positive regulation of alpha-beta t cell activation
Species: Homo sapiens
Database: Harmonizome dataset GO Biological Process Annotations
Description: Any process that activates or increases the frequency, rate or extent of alpha-beta T cell activation. (Gene Ontology, GO_0046635)
Link: http://amigo.geneontology.org/amigo/term/GO:0046635
Set type: biological process
Association: gene-biological process associations from curated gene annotations
Measurement: association by literature curation

Genes (46):
- ADA (adenosine deaminase)
- AP3B1 (adaptor related protein complex 3 subunit beta 1)
- AP3D1 (adaptor related protein complex 3 subunit delta 1)
- BLM (BLM RecQ like helicase)
- CCL19 (C-C motif chemokine ligand 19)
- CCR2 (C-C motif chemokine receptor 2)
- CD28 (CD28 molecule)
- CD3E (CD3 epsilon subunit of T-cell receptor complex)
- CD55 (CD55 molecule (Cromer blood group))
- CD80 (CD80 molecule)
- CD83 (CD83 molecule)
- CD86 (CD86 molecule)
- EBI3 (Epstein-Barr virus induced 3)
- FOXP3 (forkhead box P3)
- GLI3 (GLI family zinc finger 3)
- HLA-E (major histocompatibility complex, class I, E)
- HLX (H2.0 like homeobox)
- HSPH1 (heat shock protein family H (Hsp110) member 1)
- IHH (Indian hedgehog signaling molecule)
- IKZF1 (IKAROS family zinc finger 1)
- IL12A (interleukin 12A)
- IL12B (interleukin 12B)
- IL12RB1 (interleukin 12 receptor subunit beta 1)
- IL18 (interleukin 18)
- IL23A (interleukin 23 subunit alpha)
- IL23R (interleukin 23 receptor)
- IL4R (interleukin 4 receptor)
- IL6 (interleukin 6)
- ITPKB (inositol-trisphosphate 3-kinase B)
- MYB (MYB proto-oncogene, transcription factor)
- NCKAP1L (NCK associated protein 1 like)
- NKAP (NFKB activating protein)
- PNP (purine nucleoside phosphorylase)
- PRKCQ (protein kinase C theta)
- PRKCZ (protein kinase C zeta)
- RARA (retinoic acid receptor alpha)
- RIPK2 (receptor interacting serine/threonine kinase 2)
- SASH3 (SAM and SH3 domain containing 3)
- SHH (sonic hedgehog signaling molecule)
- SOCS5 (suppressor of cytokine signaling 5)
- SYK (spleen associated tyrosine kinase)
- TGFBR2 (transforming growth factor beta receptor 2)
- TNFSF4 (TNF superfamily member 4)
- XCL1 (X-C motif chemokine ligand 1)
- ZAP70 (zeta chain of T cell receptor associated protein kinase 70)
- ZBTB16 (zinc finger and BTB domain containing 16)
